GO term: autophagosome
Species: Mus musculus
Database: Gene Ontology annotations
Description: A double-membrane-bounded compartment that engulfs endogenous cellular material as well as invading microorganisms to target them to the lytic vacuole/lysosome for degradation as part of macroautophagy.
Identifier: GO:0005776
Synonyms: autophagic vacuole
Parent terms: is a vacuole
Child terms with annotated genes: autophagosome membrane (56); autophagosome lumen (1); amphisome (12)
Aspect: cellular component
Evidence codes: IBA biological aspect of ancestor; IDA direct assay; IEA electronic annotation; ISO sequence orthology; ISS sequence or structural similarity; NAS non-traceable author statement

Genes annotated directly (38):
- Atg12 (autophagy related 12): located in, IEA; ISO PMID:24954904
- Atg14 (autophagy related 14): is active in, IBA | located in, IEA; ISO
- Atg16l1 (autophagy related 16 like 1): located in, IDA PMID:12665549
- Atg5 (autophagy related 5): is active in, IBA; ISO | located in, IDA (part of germ line stem cell) PMID:11266458; IEA; ISO PMID:15292400
- Atg7 (autophagy related 7): is active in, IEA; ISO
- Atg9a (autophagy related 9A): is active in, IBA | located in, IDA PMID:15755735
- Atg9b (autophagy related 9B): is active in, IBA | located in, IDA PMID:15755735
- Becn1 (beclin 1, autophagy related): located in, IDA (part of blood vessel endothelial cell) PMID:23798385; IEA
- Calcoco2 (calcium binding and coiled-coil domain 2): is active in, IBA | located in, ISS
- Cln3 (CLN3 lysosomal/endosomal transmembrane protein, battenin): located in, IDA (part of liver) PMID:16714284; IEA
- Gabarap (gamma-aminobutyric acid receptor associated protein): located in, ISS; IEA; ISO
- Gabarapl1 (GABA type A receptor associated protein like 1): located in, IEA; ISO PMID:15292400
- Gabarapl2 (GABA type A receptor associated protein like 2): located in, ISS; IEA; ISO
- Hap1 (huntingtin-associated protein 1): located in, IDA PMID:24453320; IEA
- Hspa8 (heat shock protein family A (Hsp70) member 8): located in, ISO; IEA
- Irgm1 (immunity-related GTPase family M member 1): located in, IDA (part of macrophage) PMID:16888103
- Irgq (immunity-related GTPase family, Q): is active in, ISS; IEA; ISO | located in, IEA
- Map1lc3a (microtubule-associated protein 1 light chain 3 alpha): located in, IDA PMID:15755735; IDA PMID:21502359; IDA (part of liver) PMID:22496425; IDA PMID:23093945; 9 more
- Map1lc3b (microtubule-associated protein 1 light chain 3 beta): located in, IDA PMID:22783020; IDA PMID:23629966; IEA; ISO
- Mapk15 (mitogen-activated protein kinase 15): located in, ISS; IEA; ISO
- Nbr1 (NBR1, autophagy cargo receptor): colocalizes with, IDA PMID:20616007 | located in, IEA
- Peg3 (paternally expressed 3): located in, IDA (part of blood vessel endothelial cell) PMID:23798385
- Rab12 (RAB12, member RAS oncogene family): located in, IDA PMID:23357852; IEA
- Rab24 (RAB24, member RAS oncogene family): is active in, IBA | located in, IDA PMID:19368996
- Snap29 (synaptosomal-associated protein 29): located in, IDA PMID:27628032
- Sqstm1 (sequestosome 1): is active in, ISO | located in, IDA (part of myotube) PMID:24713655; ISS; IEA; ISO; 1 more
- Srpx (sushi-repeat-containing protein): located in, IDA PMID:19368996
- Sting1 (stimulator of interferon response cGAMP interactor 1): is active in, IBA | located in, IDA PMID:29056340; IEA; ISO
- Stx17 (syntaxin 17): located in, IDA PMID:27628032; IEA
- Tbc1d14 (TBC1 domain family, member 14): is active in, IBA | located in, ISO
- Trim32 (tripartite motif-containing 32): is active in, IEA; ISO
- Ubqln1 (ubiquilin 1): is active in, IBA | located in, IDA PMID:20529957; IEA; ISO
- Ulk1 (unc-51 like kinase 1): is active in, IBA; ISO | located in, ISO
- Vps33a (VPS33A CORVET/HOPS core subunit): located in, IDA PMID:27628032; IEA
- Washc1 (WASH complex subunit 1): located in, IDA PMID:23974797; IEA
- Wdfy3 (WD repeat and FYVE domain containing 3): located in, ISO
- Wipi2 (WD repeat domain, phosphoinositide interacting 2): located in, IDA PMID:24954904; IEA
- Zfyve1 (zinc finger, FYVE domain containing 1): located in, IEA; ISO PMID:22456507

Genes annotated directly: located in, IEA (22):
Nrbf2 Ambra1 Optn Uvrag Tex264 Tmem230 Pik3r4 Vps18 Fth1 Ncoa4 Ubqln2 Ticam1 Mefv Pik3c3 Ftl1 Vps11 Atg4b Gramd1a Trim21 Tbc1d17 Vps16 Tax1bp1

Genes annotated directly: is active in, IBA | located in, ISS; IEA; ISO (7):
C9orf72, Rufy4, Trp53inp1, Rab23, Trp53inp2, Tbc1d25, Fyco1

Genes annotated directly: located in, IEA; ISO (10):
- Tbc1d5 (TBC1 domain family, member 5)
- Osbpl7 (oxysterol binding protein-like 7)
- Pip4k2b (phosphatidylinositol-5-phosphate 4-kinase, type II, beta)
- Aup1 (ancient ubiquitous protein 1)
- Pip4k2a (phosphatidylinositol-5-phosphate 4-kinase, type II, alpha)
- Ubqln4 (ubiquilin 4)
- Pip4k2c (phosphatidylinositol-5-phosphate 4-kinase, type II, gamma)
- Atp13a2 (ATPase type 13A2)
- Htt (huntingtin)
- Vti1a (vesicle transport through interaction with t-SNAREs 1A)

Genes annotated directly: is active in, IBA (5):
- Atg13 (autophagy related 13)
- Rab3gap2 (RAB3 GTPase activating protein subunit 2)
- Tbc1d12 (TBC1D12: TBC1 domain family, member 12)
- Ulk2 (unc-51 like kinase 2)
- Ulk3 (unc-51-like kinase 3)

Shown not to apply (1):
- Atg16l2 (autophagy related 16 like 2): located in, IDA PMID:22082872

Complexes and other annotated entities (1):
- Heparanase complex: located in, NAS PMID:26249176

Further genes annotated to more specific terms (38):
Atp6ap2, Chmp1a, Chmp1b, Chmp2a, Chmp2b, Chmp3, Chmp4b, Chmp4c, Chmp5, Chmp6, Chmp7, Dapk2, Entpd4, Igtp, Irgm2, Jmy, Lamp1, Lamp2, Lrrk2, Mcoln3, Prkd1, Rab2a, Rab2b, Rab30, Rab39b,
Rab7, Rb1cc1, Rpn2, Rubcnl, Sh3glb1, Tecpr1, Tm9sf1, Tmem150b, Tmem74, Vmp1, Wdr81, Wipi1, Ykt6
